Organism: Homo sapiens
Source: GenCC gene-disease validity submissions

Genes (1):
- ERLIN1 (ER lipid raft associated 1): limited (autosomal recessive, Ambry Genetics); definitive (autosomal recessive, ClinGen) PMID:24482476 PMID:29453415; strong (autosomal recessive, Labcorp Genetics (formerly Invitae)) PMID:24482476; supportive (autosomal recessive, Orphanet) PMID:24482476; 1 more

Disease: hereditary spastic paraplegia 62
Identifier: MONDO:0014302
